Organism: Macaca mulatta
Source: Gene Ontology annotations
Aspect: biological process
Evidence codes: IEA electronic annotation

Genes annotated directly (1):
- NEK2 (NIMA related kinase 2): involved in, IEA

GO term: negative regulation of centriole-centriole cohesion
Any process that stops, prevents or reduces the frequency, rate or extent of centriole-centriole cohesion.
Identifier: GO:1903126
Synonyms: down regulation of centriole-centriole cohesion; down-regulation of centriole-centriole cohesion; downregulation of centriole-centriole cohesion
Parent terms: is a negative regulation of cell cycle process; is a regulation of centriole-centriole cohesion
Regulates: negatively regulates centriole-centriole cohesion
